GO term: signaling adaptor activity
Species: Gallus gallus
Database: Gene Ontology annotations
Description: The binding activity of a molecule that brings together two or more molecules in a signaling pathway, permitting those molecules to function in a coordinated way. Adaptor molecules themselves do not have catalytic activity.
Identifier: GO:0035591
Synonyms: signaling protein recruiting activity; signalling adaptor activity
Parent terms: is a protein-macromolecule adaptor activity
Child terms with annotated genes: MAP kinase scaffold activity (7); JAK pathway signal transduction adaptor activity (1); signaling receptor complex adaptor activity (27)
Aspect: molecular function
Evidence codes: IBA biological aspect of ancestor; IEA electronic annotation

Genes annotated directly (1):
- STAP1 (signal transducing adaptor family member 1): enables, IEA; IBA

Genes annotated directly: enables, IEA (33):
GPR161, CAB39, FMR1, IRAK2, WWC3, AXIN1, TRADD, HCLS1, YWHAE, DOK7, WWC1, LOC107051846, SH2B1, STAP2, IRAK1BP1, TAX1BP1, SARM1, TMEM173, TIRAP, KHDRBS1, DAB1, A0A8V0YJ50, LDLRAP1, BANK1, NF2,
FADD, STAT3, SH2B3, SQSTM1, RACK1, DAB2IP, MYD88, WWC2

Genes annotated directly: enables, IBA (17):
WDR59, ABI3, TRAF1, HAX1, NCK1, DOK4, DOK3, TRAF6, TRAF5, SOCS7, TRAF4, GAB3, DOK5, A0A8V0YM76, CARD11, CARD10, DOK1

Genes annotated directly: enables, IBA; IEA (5):
- A0A8V0XW03
- CARD9 (caspase recruitment domain family member 9)
- SCRIB (scribble planar cell polarity protein)
- CRK (CRK proto-oncogene, adaptor protein)
- TRAF2 (TNF receptor associated factor 2)

Further genes annotated to more specific terms (27):
CDH5 SHC1 KSR2 MAPK8IP3 GAB2 SHANK2 KSR1 GNB1 MAPK8IP1 GRB2 MAP2K1 FRS2 HOMER2 SPAG9 FRS3 SHANK3 NUP62CL GNB3 SORBS1 IFNAR1 GNB5 DOK2 GNB4 GRB10 LRRK2
IRS4 AKAP13
